Relations of Homo sapiens ACTB in curated interaction databases, through Pathway Commons (part 2 of 2)

ACTB interacts with NPB (IntAct/BioGRID) [PMID 28514442, 33961781]; NPHP4 (IntAct) [PMID 21565611]; NPM1 (IntAct/BioGRID) [PMID 15047060, 35831314]; NR2C2 (BioGRID) [PMID 30463901]; NR5A1 (IntAct) [PMID 24635384]; NRAP (HPRD) [PMID 9295142]; NREP (BioGRID) [PMID 25336651]; NSF (HPRD) [PMID 16049941]; NSMAF (IntAct/BioGRID) [PMID 17599063]; NSRP1 (BioGRID) [PMID 35831314]; NT5E (HPRD) [PMID 10470109]; NTAQ1 (IntAct/BioGRID) [PMID 25416956, 29892012, 31515488]; NUDCD2 (IntAct/BioGRID) [PMID 30021884, 32665550]; NUMBL (BioGRID) [PMID 34079125]; NUPR1 (BioGRID) [PMID 32780723]; NUS1 (IntAct/BioGRID) [PMID 28514442]; NXF5 (IntAct/BioGRID) [PMID 28514442]; OCIAD2 (BioGRID) [PMID 31536960]; OCRL (IntAct) [PMID 25107275]; OGDH (BioGRID) [PMID 31536960]; OGT (BioGRID) [PMID 32994395]; OPRL1 (BioGRID) [PMID 33961781]; OR7A17 (BioGRID) [PMID 33961781]; OSTF1 (BIND/BioGRID) [PMID 15135048]; OTUB1 (BioGRID) [PMID 16364312].
ACTB interacts with OXR1 (IntAct/BioGRID) [PMID 26496610]; P2RX7 (HPRD) [PMID 11707406]; P4HB (BioGRID) [PMID 31536960]; PA2G4 (BioGRID) [PMID 19037095]; PABPC1 (BioGRID) [PMID 35831314]; PABPC4 (BioGRID) [PMID 35831314]; PABPN1 (BioGRID) [PMID 35831314]; PAFAH1B1 (BioGRID) [PMID 35271311]; PAK4 (IntAct/BioGRID) [PMID 19778628, 29100370]; PALLD (BioGRID) [PMID 34079125]; PALM2AKAP2 (IntAct/BioGRID) [PMID 26496610, 34079125]; PAM16 (BioGRID) [PMID 31536960]; PAN2 (BioGRID) [PMID 23398456]; PARP1 (BioGRID) [PMID 35831314]; PARVA (BioGRID) [PMID 30367047]; PAWR (BioGRID) [PMID 34079125]; PAXIP1 (DIP) [PMID 19047629, 19433796]; PBRM1 (BioGRID/HPRD) [PMID 11078522, 35831314]; PCK1 (BioGRID) [PMID 21726808]; PCM1 (IntAct/BioGRID) [PMID 30021884]; PCYT1A (HPRD) [PMID 2155660]; PCYT1B (BioGRID) [PMID 11580269]; PDCD4 (BioGRID) [PMID 35831314]; PDCL3 (BioGRID) [PMID 35271311]; PDHA1 (BioGRID) [PMID 31536960].
ACTB interacts with PDHB (BioGRID) [PMID 31536960]; PDIA2 (BioGRID) [PMID 24415753]; PDLIM5 (BioGRID/HPRD) [PMID 10833443, 34079125]; PDS5A (BioGRID) [PMID 31010829]; PEAK1 (BioGRID) [PMID 34079125]; PEG10 (BioGRID) [PMID 34467244]; PFAS (BioGRID) [PMID 34079125]; PFDN1 (HPRD) [PMID 11535601, 14634002]; PFDN2 (HPRD) [PMID 14634002]; PFDN4 (HPRD) [PMID 12456645, 14634002]; PFDN5 (HPRD) [PMID 14634002]; PFDN6 (BioGRID/HPRD) [PMID 14634002, 35271311]; PFN1 (IntAct/DIP/BioGRID/HPRD) [PMID 10411937, 15556561, 19000816, 19338310, 26496610, 35271311]; PFN2 (IntAct/BioGRID/HPRD) [PMID 9463375, 10600384, 28514442, 33961781, 35271311, 35831314]; PFN3 (BioGRID) [PMID 33961781]; PGAM1 (HPRD) [PMID 16049941]; PGD (BioGRID) [PMID 34079125]; PGK1 (BioGRID) [PMID 34079125]; PHACTR2 (IntAct/BioGRID) [PMID 28514442, 33961781, 34079125, 35271311]; PHACTR3 (IntAct/BioGRID) [PMID 28330616]; PHACTR4 (BioGRID/HPRD) [PMID 15107502, 34079125, 35271311]; PHB1 (IntAct/BioGRID) [PMID 15047060, 19725029, 27025967, 31536960]; PHB2 (BioGRID) [PMID 31536960]; PHF10 (BioGRID) [PMID 35271311]; PHGDH (BioGRID) [PMID 32783943, 36147463].
ACTB interacts with PHLDB2 (IntAct/BioGRID) [PMID 26496610]; PICALM (IntAct/BioGRID) [PMID 26496610]; PIH1D1 (BioGRID) [PMID 28515276]; PIK3C2A (IntAct/BioGRID) [PMID 26496610]; PIK3R2 (BioGRID) [PMID 19380743]; PINK1 (BioGRID) [PMID 31300519]; PIPOX (HPRD) [PMID 16212417]; PKNOX1 (IntAct) [PMID 17623278]; PLD1 (BioGRID/HPRD) [PMID 11373276]; PLD2 (BioGRID/HPRD) [PMID 11373276]; PLEC (HPRD) [PMID 16944923]; PLEKHG3 (BioGRID) [PMID 34079125]; PLEKHG6 (IntAct/BioGRID) [PMID 28514442, 33961781]; PLG (BioGRID) [PMID 15746964]; PLOD2 (BioGRID) [PMID 35831314]; PLS1 (BioGRID) [PMID 34079125]; PLS3 (IntAct/BioGRID) [PMID 26496610, 34079125, 35831314]; PNMA1 (IntAct/BioGRID) [PMID 26186194, 28514442, 33961781]; PODXL (BioGRID) [PMID 30407695]; POGLUT3 (BioGRID) [PMID 31536960]; POLH (IntAct/BioGRID) [PMID 28514442, 33961781]; POLR1B (BIND/BioGRID) [PMID 15558034, 21555369]; POLR2A (BioGRID/HPRD) [PMID 10773068, 15502823, 15711563, 18710935]; POLR2E (HPRD) [PMID 16212417]; POT1 (IntAct/BioGRID) [PMID 21044950].
ACTB interacts with POTEE (BioGRID) [PMID 35271311]; POTEI (BioGRID) [PMID 33961781]; POTEKP (BioGRID) [PMID 33961781]; PPFIA1 (IntAct/BioGRID) [PMID 30021884]; PPIA (BioGRID/HPRD) [PMID 16049941, 25678563]; PPIAL4G (IntAct/BioGRID) [PMID 28514442, 33961781]; PPID (IntAct) [PMID 21146485]; PPP1CA (IntAct/BioGRID) [PMID 17683050, 22939629, 26496610, 29669786]; PPP1CB (IntAct/BioGRID) [PMID 26496610]; PPP1CC (IntAct/BioGRID) [PMID 17683050, 21382349, 30344098]; PPP1R12A (IntAct/BioGRID) [PMID 26496610, 34079125]; PPP1R12B (IntAct/BioGRID) [PMID 26496610]; PPP1R15A (IntAct) [PMID 29109149]; PPP1R18 (IntAct/BioGRID) [PMID 26496610, 34079125]; PPP1R9A (BioGRID) [PMID 34079125]; PPP1R9B (BioGRID) [PMID 34079125]; PPP2R2B (IntAct) [PMID 19156129]; PPP5C (BioGRID) [PMID 29141220]; PPP6C (BioGRID) [PMID 35831314]; PPT1 (BioGRID) [PMID 26217791]; PRDX1 (BioGRID) [PMID 29339092, 35831314]; PRDX3 (BioGRID) [PMID 31536960]; PRKAB2 (IntAct) [PMID 24625528]; PRKCA (IntAct/BioGRID) [PMID 31980649]; PRKCD (HPRD) [PMID 11415434].
ACTB interacts with PRKN (BioGRID) [PMID 14532270, 24244333, 32929329, 35256949, 35509820]; PRMT1 (BioGRID) [PMID 34728620]; PRMT8 (BioGRID) [PMID 18320585]; PROM1 (IntAct/BioGRID) [PMID 18654668]; PROSER2 (BioGRID) [PMID 21988832, 34079125]; PRSS23 (IntAct/BioGRID) [PMID 26186194, 28514442, 33961781]; PRTN3 (IntAct) [PMID 17174955]; PSAP (IntAct/BioGRID) [PMID 26370502, 35831314]; PSEN1 (IntAct) [PMID 27036734]; PSMA1 (BioGRID) [PMID 35831314]; PSMA3 (BioGRID) [PMID 22079093, 30009671]; PSMB10 (BioGRID) [PMID 35271311]; PSMD10 (BioGRID) [PMID 35831314]; PSMD14 (BioGRID) [PMID 30745168]; PSMD3 (BioGRID) [PMID 35831314]; PSMD4 (IntAct/BioGRID) [PMID 26496610]; PSMD6 (BioGRID) [PMID 35831314]; PSME1 (BioGRID) [PMID 35831314]; PSTPIP1 (BioGRID) [PMID 19041431]; PTEN (BioGRID) [PMID 18307411]; PTMA (BioGRID) [PMID 30719818, 35831314]; PTN (HPRD) [PMID 9739080]; PTPN1 (IntAct/BioGRID) [PMID 27880917]; PTPN14 (IntAct) [PMID 22898364]; PTPRF (BioGRID) [PMID 25458010].
ACTB interacts with PTRH2 (BioGRID) [PMID 34079125]; PXK (BioGRID) [PMID 35271311]; RAB11A (BioGRID) [PMID 31536960]; RAB14 (IntAct/BioGRID) [PMID 26496610]; RAB1A (IntAct/BioGRID) [PMID 26496610, 31536960]; RAB2A (IntAct/BioGRID) [PMID 26496610]; RAB35 (IntAct) [PMID 19289122]; RAB4A (HPRD) [PMID 9013719]; RAB5C (IntAct/BioGRID) [PMID 26496610]; RAB7A (BioGRID) [PMID 31536960]; RAB8B (BioGRID) [PMID 12639940]; RAC1 (BioGRID/HPRD) [PMID 11027608]; RAC2 (BioGRID/HPRD) [PMID 11027608]; RACK1 (IntAct) [PMID 15047060]; RAD18 (BioGRID) [PMID 27377895]; RAD50 (BioGRID) [PMID 35831314]; RAD51 (IntAct) [PMID 19338310]; RAD52 (IntAct/BioGRID) [PMID 19338310]; RAI14 (IntAct/BioGRID) [PMID 26496610]; RALA (IntAct/BioGRID) [PMID 26496610]; RAN (IntAct) [PMID 15047060]; RAPH1 (BioGRID) [PMID 34079125]; RARA (BioGRID) [PMID 35831314]; RASA1 (IntAct/BioGRID) [PMID 31980649]; RASSF8 (BioGRID) [PMID 34079125].
ACTB interacts with RBBP4 (BioGRID) [PMID 35831314]; RBBP5 (DIP) [PMID 19047629, 19433796]; RBM15 (BioGRID) [PMID 21670154, 34079125, 35271311]; RBM39 (BioGRID) [PMID 28302793]; RBM45 (IntAct/BioGRID) [PMID 26979993]; RBX1 (BioGRID) [PMID 30349055]; RCC1 (IntAct/BioGRID) [PMID 21900206]; RCOR1 (BioGRID) [PMID 35831314]; RDX (BioGRID) [PMID 34079125, 35831314]; RECQL4 (BioGRID) [PMID 29229926]; REG3A (IntAct/BioGRID) [PMID 28514442, 33961781]; RET (BioGRID) [PMID 30021884]; RHOF (BioGRID) [PMID 31871319]; RIC3 (IntAct/BioGRID) [PMID 28514442]; RIGI (BioGRID) [PMID 32513696]; RIN3 (IntAct/BioGRID) [PMID 32552912]; RIOK1 (BioGRID) [PMID 21081503]; RNASE3 (IntAct/BioGRID) [PMID 28514442, 33961781]; RNF125 (BioGRID) [PMID 35710093]; RNF31 (BioGRID) [PMID 27545878]; RNF4 (IntAct/BioGRID) [PMID 29180619, 32296183, 32521226]; RNF7 (BioGRID) [PMID 35831314]; RNF8 (BioGRID) [PMID 35831895]; RNLS (IntAct) [PMID 30456273]; RO60 (BioGRID) [PMID 35831314].
ACTB interacts with ROCK2 (BioGRID/HPRD) [PMID 9463375, 35831314]; RPA1 (IntAct/BioGRID) [PMID 19338310, 24332808]; RPA2 (IntAct/BioGRID) [PMID 19338310, 24332808]; RPA3 (IntAct/BioGRID) [PMID 19338310, 24332808]; RPAP2 (BioGRID) [PMID 34079125]; RPL10A (BioGRID) [PMID 21988832]; RPL11 (IntAct) [PMID 15047060]; RPL15 (IntAct/BioGRID) [PMID 28514442]; RPL18 (IntAct) [PMID 15047060]; RPL22 (IntAct/BioGRID) [PMID 15047060, 26496610]; RPL35 (IntAct) [PMID 27184079]; RPL35A (BioGRID) [PMID 33961781]; RPL4 (IntAct) [PMID 27184079]; RPL7 (IntAct) [PMID 15047060]; RPL7A (IntAct) [PMID 15047060]; RPLP0 (IntAct/BioGRID) [PMID 15047060, 35831314]; RPLP1 (IntAct) [PMID 15047060]; RPS10 (IntAct) [PMID 15047060]; RPS12 (IntAct) [PMID 15047060]; RPS13 (IntAct) [PMID 15047060]; RPS18 (IntAct) [PMID 15047060]; RPS19 (IntAct) [PMID 15047060]; RPS24 (IntAct) [PMID 15047060]; RPS27 (IntAct/BioGRID) [PMID 27184079, 28514442]; RPS3 (BioGRID) [PMID 35831314].
ACTB interacts with RPS3A (IntAct/BioGRID) [PMID 15047060, 35831314]; RPS4X (IntAct) [PMID 15047060]; RPS7 (IntAct) [PMID 15047060]; RPS8 (IntAct) [PMID 15047060]; RPS9 (IntAct/BioGRID) [PMID 15047060, 35831314]; RPSA (IntAct/HPRD) [PMID 15047060, 16212417]; RRAGA (BioGRID) [PMID 35831314]; RRAS2 (IntAct/BioGRID) [PMID 26496610]; RRN3 (BIND) [PMID 15558034]; RUNX1 (BioGRID) [PMID 28533407]; RUSC1 (IntAct) [PMID 22404429]; RUVBL1 (IntAct/BioGRID/HPRD) [PMID 12963728, 14966270, 17643375, 22939629, 26344197, 26496610 and 2 more]; RUVBL2 (IntAct/BioGRID/HPRD) [PMID 12963728, 14966270, 17643375, 22939629, 26344197, 26496610 and 2 more]; S100A11 (HPRD) [PMID 14623863]; SAMHD1 (BioGRID) [PMID 25423367]; SAP130 (BioGRID) [PMID 35831314]; SAP18 (BioGRID) [PMID 35831314]; SCARB2 (IntAct) [PMID 17174955]; SCARNA22 (BioGRID) [PMID 22751105]; SCCPDH (BioGRID) [PMID 31536960]; SCGB1A1 (IntAct/BioGRID) [PMID 28514442]; SCIN (BioGRID) [PMID 33961781, 34079125, 35271311]; SCN10A (HPRD) [PMID 12591166]; SCRIB (BioGRID) [PMID 34079125]; SCYL1 (BioGRID) [PMID 35831314].
ACTB interacts with SEC16A (IntAct/BioGRID) [PMID 26496610]; SEC23A (HPRD) [PMID 16212417]; SEC23IP (BioGRID) [PMID 35831314]; SEC24B (IntAct/BioGRID) [PMID 26496610]; SEC61B (HPRD) [PMID 16212417]; SENP2 (BioGRID) [PMID 29969578]; SET (IntAct/BioGRID/HPRD) [PMID 16212417, 17309103, 35831314]; SFXN1 (BioGRID) [PMID 31536960]; SFXN5 (IntAct/BioGRID) [PMID 28514442, 33961781]; SGF29 (BioGRID) [PMID 35271311]; SGTA (BioGRID) [PMID 33961781]; SH3BGRL (IntAct/BioGRID) [PMID 31980649]; SH3BGRL2 (BioGRID) [PMID 35271311]; SH3D19 (BioGRID) [PMID 34079125]; SHBG (BIND/BioGRID/HPRD) [PMID 15862967]; SHC1 (BioGRID) [PMID 19380743, 24189400]; SHTN1 (BioGRID) [PMID 34079125]; SIK2 (BioGRID) [PMID 33947818]; SINHCAF (BioGRID) [PMID 22865885]; SIPA1 (IntAct/BioGRID) [PMID 26496610]; SIPA1L1 (IntAct/BioGRID) [PMID 26496610, 34079125]; SIPA1L2 (BioGRID) [PMID 34079125]; SIPA1L3 (IntAct/BioGRID) [PMID 26496610, 34079125]; SKI (BioGRID) [PMID 25670202]; SKP1 (BioGRID) [PMID 35271311].
ACTB interacts with SLC12A3 (BioGRID) [PMID 23482560]; SLC25A11 (IntAct/BioGRID) [PMID 28514442, 33961781]; SLC25A20 (BioGRID) [PMID 31536960]; SLC25A3 (BioGRID) [PMID 31536960]; SLC25A4 (BioGRID) [PMID 31536960]; SLC25A5 (IntAct) [PMID 17174955]; SLC25A6 (IntAct) [PMID 17174955]; SLC30A6 (BioGRID) [PMID 26186194]; SLC6A2 (BioGRID) [PMID 18331289]; SMAD3 (IntAct/BioGRID/HPRD) [PMID 15527767]; SMAD9 (BIND/IntAct/BioGRID/HPRD) [PMID 15231748]; SMARCA2 (BioGRID/HPRD) [PMID 11078522, 35831314]; SMARCA4 (IntAct/BioGRID/HPRD) [PMID 9845365, 11078522, 15985610, 21300803, 22573825, 35271311 and 1 more]; SMARCA5 (HPRD) [PMID 16514417]; SMARCB1 (BioGRID/HPRD) [PMID 11078522, 35271311, 35831314]; SMARCC1 (BioGRID/HPRD) [PMID 11078522, 35271311, 35831314]; SMARCC2 (BioGRID/HPRD) [PMID 9845365, 11078522, 35271311, 35831314]; SMARCD1 (BioGRID/HPRD) [PMID 11078522, 35271311]; SMARCD2 (BioGRID) [PMID 35271311, 35831314]; SMARCD3 (IntAct) [PMID 18765789]; SMARCE1 (BioGRID/HPRD) [PMID 9845365, 11078522, 18809673, 35271311, 35831314]; SMC3 (BioGRID) [PMID 31010829]; SMN1 (IntAct/BioGRID) [PMID 19928837, 21900206]; SMN2 (IntAct/BioGRID) [PMID 19928837, 21900206]; SMURF1 (BioGRID) [PMID 23184937, 34662580].
ACTB interacts with SNAI1 (BioGRID) [PMID 29331416]; SNCA (IntAct/BioGRID) [PMID 18331289, 18614564]; SNRPD1 (BioGRID) [PMID 35831314]; SNW1 (IntAct/BioGRID) [PMID 20467437]; SNX33 (IntAct/BioGRID) [PMID 26496610]; SOD1 (BioGRID) [PMID 31536960]; SORBS1 (IntAct/BioGRID) [PMID 19116150, 34079125]; SORBS2 (IntAct/BioGRID) [PMID 26496610]; SPDL1 (BioGRID) [PMID 30258100]; SPECC1 (IntAct/BioGRID) [PMID 26496610]; SPECC1L (IntAct/BioGRID) [PMID 26496610]; SPHK1 (IntAct) [PMID 25216046]; SPINT3 (HPRD) [PMID 10748209, 11532003]; SPIRE1 (BioGRID) [PMID 33961781, 35271311]; SPIRE2 (BioGRID) [PMID 33961781]; SPTA1 (DIP) [PMID 12044158]; SPTAN1 (IntAct/BioGRID/HPRD) [PMID 9209005, 16049941, 16944923, 26496610, 34079125, 35271311 and 1 more]; SPTB (DIP/BioGRID) [PMID 9679146, 12044158]; SPTBN1 (IntAct/BioGRID) [PMID 26496610, 35271311]; SPTBN2 (BioGRID) [PMID 11357136, 11461920]; SQSTM1 (BioGRID) [PMID 33545068]; SRA1 (BioGRID) [PMID 35831314]; SRC (IntAct) [PMID 19903481]; SRCAP (BioGRID) [PMID 35271311]; SRGAP1 (IntAct/BioGRID) [PMID 26496610].
ACTB interacts with SRGAP2 (IntAct/BioGRID) [PMID 26496610, 34079125]; SRI (IntAct/BioGRID) [PMID 26496610]; SRPK2 (BioGRID) [PMID 26167880]; SRSF3 (BioGRID) [PMID 35831314]; SS18 (IntAct) [PMID 23540691]; SSB (BioGRID) [PMID 35831314]; SSBP1 (IntAct) [PMID 22453275]; SSH1 (IntAct/BioGRID/HPRD) [PMID 11832213, 28514442, 33961781]; SSH2 (BioGRID/HPRD) [PMID 11832213]; SSH3 (HPRD) [PMID 11832213]; SSRP1 (IntAct) [PMID 15047060]; STAG1 (HPRD) [PMID 11579089]; STAG2 (BioGRID) [PMID 31010829]; STAMBPL1 (IntAct/BioGRID) [PMID 26496610]; STAT6 (BioGRID) [PMID 35831314]; STAU1 (IntAct/BioGRID) [PMID 15121898, 23125841]; STAU2 (BioGRID) [PMID 34079125]; STIP1 (BioGRID) [PMID 33239621]; STOM (BioGRID) [PMID 26496610]; STOML2 (IntAct/BioGRID) [PMID 26496610, 31536960]; STON2 (IntAct/BioGRID) [PMID 26496610]; STS (IntAct) [PMID 17174955]; STUB1 (BioGRID) [PMID 29511337]; STX4 (HPRD) [PMID 12435603]; STXBP1 (HPRD) [PMID 16049941].
ACTB interacts with SUCLG1 (BioGRID) [PMID 31536960]; SUMO2 (BioGRID) [PMID 32786267]; SVIL (IntAct/BioGRID) [PMID 12202484, 26496610, 34079125, 35831314]; SWAP70 (BioGRID) [PMID 34079125]; SYN1 (HPRD) [PMID 9463375]; SYN2 (HPRD) [PMID 9463375]; SYNCRIP (BioGRID) [PMID 35831314]; SYNJ2BP (HPRD) [PMID 11673475]; SYNPO (IntAct/BioGRID) [PMID 26496610]; TADA3 (BioGRID) [PMID 35271311]; TAF11 (BioGRID) [PMID 15502823]; TAGLN2 (IntAct/BioGRID) [PMID 21577206, 34079125]; TANC1 (HPRD) [PMID 15673434]; TARDBP (BioGRID) [PMID 29715546]; TASL (BioGRID) [PMID 33961781]; TBCE (BioGRID) [PMID 34079125]; TBL1XR1 (BioGRID) [PMID 35831314]; TCHP (BioGRID) [PMID 34079125]; TCP1 (IntAct/BioGRID/HPRD) [PMID 11532003, 14532270, 26496610, 35271311]; TECR (BioGRID) [PMID 33961781]; TES (IntAct/BioGRID) [PMID 26496610, 28378594]; TET2 (BioGRID) [PMID 29735542]; TEX101 (IntAct/BioGRID) [PMID 30097533]; TFAM (IntAct) [PMID 22453275]; TFCP2 (BioGRID) [PMID 31501420].
ACTB interacts with TFG (HPRD) [PMID 16212417]; TFPT (BioGRID) [PMID 33961781]; TGM2 (HPRD) [PMID 9252372, 16212417]; THAP4 (IntAct/BioGRID) [PMID 28514442]; THRB (IntAct/BioGRID) [PMID 28514442, 33961781]; TINF2 (IntAct/BioGRID) [PMID 21044950]; TIPARP (BioGRID) [PMID 35439318]; TJP1 (IntAct/BioGRID/HPRD) [PMID 16944923, 26496610, 34079125]; TJP2 (IntAct/BioGRID) [PMID 26496610]; TK1 (IntAct/BioGRID) [PMID 21900206]; TLE1 (BioGRID) [PMID 35831314]; TMCC2 (IntAct/BioGRID) [PMID 28514442, 33961781]; TMOD1 (IntAct/BioGRID) [PMID 26496610, 34079125, 35271311]; TMOD2 (BioGRID) [PMID 34079125, 35271311]; TMOD3 (IntAct/BioGRID) [PMID 26496610, 28514442, 33961781, 34079125, 35271311]; TMPO (BioGRID) [PMID 28902428]; TMSB10 (BioGRID) [PMID 35271311]; TMSB4X (IntAct/HPRD) [PMID 11812134, 27184079]; TNF (BioGRID) [PMID 27545878]; TNIP2 (BioGRID) [PMID 27609421]; TNKS1BP1 (BioGRID) [PMID 34079125]; TNNI2 (HPRD) [PMID 7103951]; TNPO1 (IntAct) [PMID 15047060]; TOMM22 (BioGRID) [PMID 31536960]; TOMM34 (BioGRID) [PMID 33961781].
ACTB interacts with TOP2B (BioGRID) [PMID 35831314]; TP53 (BioGRID) [PMID 23443559, 25144556]; TP53BP1 (DIP) [PMID 19433796]; TP53BP2 (BioGRID) [PMID 34079125]; TPGS2 (IntAct/BioGRID) [PMID 28514442]; TPM1 (IntAct/BioGRID/HPRD) [PMID 9108196, 26496610]; TPM2 (IntAct/BioGRID/HPRD) [PMID 9108196, 26496610]; TPM3 (IntAct/BioGRID/HPRD) [PMID 9108196, 26496610]; TPM4 (IntAct/BioGRID) [PMID 26496610]; TPP1 (IntAct) [PMID 17174955]; TPRN (IntAct/BioGRID) [PMID 26496610]; TPST1 (IntAct/BioGRID) [PMID 26186194, 28514442]; TPT1 (IntAct) [PMID 27607350]; TRAF3IP1 (IntAct/BioGRID) [PMID 20391533]; TRAP1 (IntAct/BioGRID) [PMID 30021884]; TRIB3 (BioGRID) [PMID 34729304]; TRIM15 (BioGRID) [PMID 25450970]; TRIM21 (BioGRID) [PMID 32051585]; TRIM26 (BioGRID) [PMID 33869196]; TRIM28 (BioGRID/HPRD) [PMID 16212417, 35831314]; TRIM31 (BioGRID) [PMID 34650049]; TRIM37 (BioGRID) [PMID 33194618]; TRIM58 (BioGRID) [PMID 34954155]; TRIM67 (BioGRID) [PMID 36215168]; TRIM9 (BioGRID) [PMID 34079125].
ACTB interacts with TRIOBP (IntAct/BioGRID) [PMID 26496610]; TRMT112 (IntAct/BioGRID) [PMID 26496610]; TRRAP (HPRD) [PMID 12963728, 14966270]; TSC1 (IntAct) [PMID 17355907]; TSC22D1 (IntAct) [PMID 34681573]; TSHR (IntAct/BioGRID) [PMID 28298427]; TTF2 (BioGRID) [PMID 34079125]; TTR (IntAct/BioGRID) [PMID 21900206]; TUBA1A (IntAct) [PMID 15047060]; TUBA1B (HPRD) [PMID 11532003]; TUBA1C (HPRD) [PMID 16944923]; TUBA4A (HPRD) [PMID 11563969]; TUBA8 (BioGRID) [PMID 25416956, 32296183]; TUBB (IntAct/HPRD) [PMID 11532003, 15047060, 16049941, 16944923]; TUBB4A (HPRD) [PMID 16944923]; TUBG1 (BioGRID) [PMID 23443559]; TUBGCP2 (BioGRID) [PMID 23443559]; TUBGCP3 (BioGRID) [PMID 23443559]; TWF1 (IntAct/BioGRID) [PMID 26496610, 34079125, 35271311]; TWF2 (IntAct/BioGRID) [PMID 26496610, 28514442, 33961781, 35271311]; U2AF2 (BioGRID) [PMID 35831314]; UBAP2 (IntAct/BioGRID) [PMID 26496610]; UBASH3A (BioGRID) [PMID 31659016]; UBASH3B (BioGRID) [PMID 19380743, 24189400]; UBB (IntAct) [PMID 15047060].
ACTB interacts with UBE2I (BioGRID) [PMID 32296183]; UBE2M (BioGRID) [PMID 28581483]; UBE2V2 (BioGRID) [PMID 31536960]; UBE3A (BioGRID) [PMID 26506232]; UBL4A (BioGRID) [PMID 23246001]; UBXN7 (BioGRID) [PMID 33961781]; UCHL1 (HPRD) [PMID 16049941]; UCHL5 (BioGRID) [PMID 21800051, 35831314]; UFL1 (BioGRID) [PMID 32807901]; UNC45A (IntAct/BioGRID) [PMID 26496610]; UNG (HPRD) [PMID 16049941]; UNK (BioGRID) [PMID 25737280]; UPK1A (BioGRID) [PMID 33961781]; UQCRB (IntAct/BioGRID) [PMID 28514442]; UQCRC1 (BioGRID) [PMID 31536960]; UQCRC2 (BioGRID) [PMID 31536960]; USP14 (BioGRID) [PMID 30425250]; USP15 (BioGRID) [PMID 31952546]; USP46 (IntAct/BioGRID) [PMID 26186194, 28514442]; UTY (DIP) [PMID 19047629, 19433796]; VAPA (IntAct/BioGRID) [PMID 26496610]; VASP (BioGRID) [PMID 34079125, 35271311]; VBP1 (HPRD) [PMID 14634002]; VCAM1 (BioGRID) [PMID 19738201, 23463506]; VCL (BioGRID) [PMID 34079125].
ACTB interacts with VCP (BioGRID) [PMID 23383273, 23443559, 35562734]; VCPIP1 (BioGRID) [PMID 34079125]; VDAC1 (IntAct/BioGRID) [PMID 15047060, 17174955, 31536960]; VDAC2 (IntAct/BioGRID) [PMID 15047060, 31536960]; VDAC3 (IntAct/BioGRID) [PMID 15047060, 31536960]; VEZT (BioGRID) [PMID 34079125]; VHL (BioGRID) [PMID 21942715, 22234250]; VIM (IntAct/HPRD) [PMID 15047060, 16944923]; VIRMA (BioGRID) [PMID 29507755]; VPS13A (BioGRID) [PMID 24129186]; VPS29 (IntAct) [PMID 32814053]; VPS72 (BioGRID) [PMID 35271311]; VSNL1 (BioGRID/HPRD) [PMID 8780737]; WASF1 (HPRD) [PMID 10381382]; WASF2 (BioGRID/HPRD) [PMID 10381382, 34079125, 35271311]; WASF3 (HPRD) [PMID 10381382]; WASH3P (BioGRID) [PMID 33961781]; WASHC1 (BioGRID) [PMID 33961781]; WASHC2A (BioGRID) [PMID 34079125]; WASHC2C (BioGRID) [PMID 34079125]; WASL (BioGRID) [PMID 34079125, 35271311]; WBP2NL (BioGRID) [PMID 33961781]; WDR1 (IntAct/BioGRID) [PMID 30021884, 35271311]; WDR44 (BioGRID) [PMID 35271311]; WDR5 (DIP/BioGRID) [PMID 19047629, 19433796, 33022573, 35271311].
ACTB interacts with WDR76 (BioGRID) [PMID 31353912]; WFDC2 (IntAct) [PMID 25362534]; WIPF2 (BioGRID) [PMID 34079125]; WIPF3 (BioGRID) [PMID 34079125, 35271311]; WTAP (IntAct/BioGRID) [PMID 29507755]; XPR1 (IntAct/BioGRID) [PMID 26496610]; XRCC5 (HPRD) [PMID 16212417]; YAP1 (BioGRID) [PMID 31501420]; YARS1 (BioGRID) [PMID 26344197]; YBX1 (IntAct/BioGRID) [PMID 15047060, 35831314]; YEATS2 (BioGRID) [PMID 35271311]; YEATS4 (BioGRID/HPRD) [PMID 12963728, 14966270, 35271311]; YIF1A (HPRD) [PMID 12963728]; YWHAB (BioGRID) [PMID 35831314]; YWHAE (BioGRID) [PMID 35271311, 35831314]; YWHAQ (BioGRID) [PMID 20618440, 35831314]; YWHAZ (IntAct/HPRD) [PMID 11563969, 15161933, 16049941, 20618440]; YY1 (IntAct) [PMID 18026119]; ZBTB1 (BioGRID) [PMID 24657165]; ZMYM6 (BioGRID) [PMID 33961781]; ZNF284 (BioGRID) [PMID 33961781]; ZNF598 (IntAct/BioGRID) [PMID 26496610]; ZNF695 (IntAct/BioGRID) [PMID 28514442, 33961781]; ZRANB2 (BioGRID) [PMID 35831314]; ZSCAN29 (BioGRID) [PMID 33961781].
ACTB interacts with ZUP1 (BioGRID) [PMID 29563501]; ZW10 (BioGRID) [PMID 35271311]; ZYX (BioGRID) [PMID 34079125]; ZZZ3 (BioGRID) [PMID 35271311].
ACTB is in a complex with ACTG1 (CORUM) [PMID 11078522, 12470643]; ACTL6A (IntAct/CORUM) [PMID 9843504, 9845365, 10884406, 11073988, 11078522, 11509179 and 15 more]; ACTL6B (IntAct/CORUM) [PMID 9843504, 9845365, 10884406, 11073988, 11078522, 11790558 and 9 more]; ACTN4 (CORUM) [PMID 11707406]; ANP32A (CORUM) [PMID 29106904]; API5 (CORUM) [PMID 17620012]; ARID1A (IntAct/CORUM) [PMID 9843504, 9845365, 10884406, 11073988, 11078522, 11790558 and 7 more]; ARID1B (IntAct/CORUM) [PMID 9843504, 9845365, 10884406, 11073988, 11078522, 11790558 and 6 more]; ARID2 (IntAct/CORUM) [PMID 9843504, 9845365, 10884406, 11073988, 11078522, 11790558 and 5 more]; BANF1 (CORUM) [PMID 17620012]; BANF2 (CORUM) [PMID 17620012]; BCCIP (CORUM) [PMID 17620012]; BCL7A (IntAct) [PMID 9843504, 9845365, 10884406, 11073988, 11790558, 12620226 and 7 more]; BCL7B (IntAct) [PMID 9843504, 9845365, 10884406, 11073988, 11790558, 12620226 and 7 more]; BCL7C (IntAct) [PMID 9843504, 9845365, 10884406, 11073988, 11790558, 12620226 and 7 more]; BICRA (IntAct) [PMID 9843504, 11790558, 12620226, 14681455, 23644491, 28408647 and 3 more]; BICRAL (IntAct) [PMID 9843504, 11790558, 12620226, 14681455, 23644491, 28408647 and 3 more]; BRD7 (IntAct) [PMID 9843504, 9845365, 10884406, 11073988, 11790558, 12620226 and 4 more]; BRD8 (IntAct) [PMID 12963728, 14681455, 14966270, 15647280, 27153538]; BRD9 (IntAct) [PMID 9843504, 11790558, 12620226, 14681455, 23644491, 28408647 and 3 more]; C1QBP (CORUM) [PMID 17620012, 29106904]; CAP1 (CORUM) [PMID 11950878]; CARM1 (CORUM) [PMID 14729568]; CCN2 (CORUM) [PMID 12470643]; CDC37 (CORUM) [PMID 17620012].
ACTB is in a complex with CFL1 (CORUM) [PMID 11950878]; CHD4 (CORUM) [PMID 16217013, 17620012]; CKB (CORUM) [PMID 17620012]; CNN3 (CORUM) [PMID 17620012]; CYFIP1 (CORUM) [PMID 9463375]; DDX39A (CORUM) [PMID 17620012]; DMAP1 (IntAct) [PMID 12963728, 14681455, 14966270, 15647280, 27153538]; DNM1 (CORUM) [PMID 9463375]; DPF1 (IntAct) [PMID 9843504, 9845365, 10884406, 11073988, 11790558, 12620226 and 5 more]; DPF2 (IntAct/CORUM) [PMID 9843504, 9845365, 10884406, 11073988, 11790558, 12620226 and 5 more]; DPF3 (IntAct) [PMID 9843504, 9845365, 10884406, 11073988, 11790558, 12620226 and 5 more]; DPY30 (CORUM) [PMID 17620012]; DTNA (CORUM) [PMID 15834686]; EMD (CORUM) [PMID 17620012]; EP400 (IntAct/CORUM) [PMID 11509179, 12963728, 14681455, 14966270, 15647280, 27153538]; EPC1 (IntAct) [PMID 12963728, 14681455, 14966270, 15647280, 27153538]; EPC2 (IntAct) [PMID 12963728, 14681455, 14966270, 15647280, 27153538]; G3BP1 (CORUM) [PMID 17620012]; GATAD2B (CORUM) [PMID 16217013]; H1-1 (CORUM) [PMID 17620012]; H3C1 (CORUM) [PMID 17620012]; H3C10 (CORUM) [PMID 17620012]; H3C11 (CORUM) [PMID 17620012]; H3C12 (CORUM) [PMID 17620012]; H3C2 (CORUM) [PMID 17620012].
ACTB is in a complex with H3C3 (CORUM) [PMID 17620012]; H3C4 (CORUM) [PMID 17620012]; H3C6 (CORUM) [PMID 17620012]; H3C7 (CORUM) [PMID 17620012]; H3C8 (CORUM) [PMID 17620012]; HDAC1 (CORUM) [PMID 16217013, 17620012]; HDAC2 (CORUM) [PMID 16217013]; HDAC3 (CORUM) [PMID 17620012]; HDGF (CORUM) [PMID 17620012]; HNRNPC (CORUM) [PMID 16217013]; HNRNPK (CORUM) [PMID 17620012]; HNRNPL (CORUM) [PMID 17620012]; HNRNPU (CORUM) [PMID 17620012]; HSP90AB1 (CORUM) [PMID 11707406]; HSPA1A (CORUM) [PMID 11707406]; HSPA4 (CORUM) [PMID 15607978]; HSPA8 (CORUM) [PMID 9463375, 11707406]; ILF3 (CORUM) [PMID 17620012]; ING3 (IntAct) [PMID 12963728, 14681455, 14966270, 15647280, 27153538]; IQGAP1 (CORUM) [PMID 17620012]; ITGB2 (CORUM) [PMID 11707406]; KAT5 (IntAct) [PMID 12963728, 14681455, 14966270, 15647280, 27153538]; LAMA3 (CORUM) [PMID 11707406]; LEMD3 (CORUM) [PMID 17620012]; LMNA (CORUM) [PMID 17620012].
ACTB is in a complex with LMNB1 (CORUM) [PMID 17620012]; LMO7 (CORUM) [PMID 17620012]; LSM2 (CORUM) [PMID 17620012]; LSM8 (CORUM) [PMID 17620012]; MARCKSL1 (CORUM) [PMID 29106904]; MBD2 (CORUM) [PMID 16217013]; MBD3 (CORUM) [PMID 16217013]; MBTD1 (IntAct) [PMID 12963728, 14681455, 14966270, 15647280, 27153538]; MEAF6 (IntAct) [PMID 12963728, 14681455, 14966270, 15647280, 27153538]; MED4 (CORUM) [PMID 17620012]; MORF4L1 (IntAct) [PMID 12963728, 14681455, 14966270, 15647280, 27153538]; MORF4L2 (IntAct) [PMID 12963728, 14681455, 14966270, 15647280, 27153538]; MPP3 (CORUM) [PMID 11707406]; MRGBP (IntAct) [PMID 12963728, 14681455, 14966270, 15647280, 27153538]; MTA2 (CORUM) [PMID 16217013]; MYH10 (CORUM) [PMID 15607978]; MYH9 (CORUM) [PMID 17620012]; MYO1E (CORUM) [PMID 17620012]; NCKAP1 (CORUM) [PMID 9463375]; NCL (CORUM) [PMID 15607978]; NMI (CORUM) [PMID 17620012]; NONO (CORUM) [PMID 15607978]; NPM1 (CORUM) [PMID 15607978]; P2RX7 (CORUM) [PMID 11707406]; PARP1 (CORUM) [PMID 15607978].
ACTB is in a complex with PBRM1 (IntAct/CORUM) [PMID 9843504, 9845365, 10884406, 11073988, 11078522, 11790558 and 5 more]; PDCD4 (CORUM) [PMID 17620012]; PFN2 (CORUM) [PMID 9463375]; PHF10 (IntAct) [PMID 9843504, 9845365, 10884406, 11073988, 11790558, 12620226 and 5 more]; PI4KA (CORUM) [PMID 11707406]; POLR2A (CORUM) [PMID 15502823]; PSMA1 (CORUM) [PMID 29106904]; PTMA (CORUM) [PMID 29106904]; PTPRB (CORUM) [PMID 11707406]; RAD50 (CORUM) [PMID 15607978]; RBBP4 (CORUM) [PMID 16217013]; RBL1 (CORUM) [PMID 17620012]; RBL2 (CORUM) [PMID 17620012]; RCOR1 (CORUM) [PMID 17620012]; ROCK2 (CORUM) [PMID 9463375]; RUVBL1 (IntAct/CORUM) [PMID 11509179, 12963728, 14681455, 14966270, 15647280, 27153538]; RUVBL2 (IntAct/CORUM) [PMID 11509179, 12963728, 14681455, 14966270, 15647280, 27153538]; SAP130 (CORUM) [PMID 17620012]; SAP18 (CORUM) [PMID 17620012]; SCYL1 (CORUM) [PMID 14729568]; SET (CORUM) [PMID 29106904]; SIKE1 (CORUM) [PMID 17620012]; SLC25A3 (CORUM) [PMID 29106904]; SMARCA2 (IntAct/CORUM) [PMID 9843504, 9845365, 10884406, 11073988, 11078522, 11790558 and 9 more]; SMARCA4 (IntAct/CORUM) [PMID 9843504, 9845365, 10884406, 11073988, 11078522, 11790558 and 11 more].
ACTB is in a complex with SMARCB1 (IntAct/CORUM) [PMID 9843504, 9845365, 10884406, 11073988, 11078522, 11790558 and 9 more]; SMARCC1 (IntAct/CORUM) [PMID 9843504, 9845365, 10884406, 11073988, 11078522, 11790558 and 12 more]; SMARCC2 (IntAct/CORUM) [PMID 9843504, 9845365, 10884406, 11073988, 11078522, 11790558 and 9 more]; SMARCD1 (IntAct/CORUM) [PMID 9843504, 9845365, 10884406, 11073988, 11078522, 11790558 and 10 more]; SMARCD2 (IntAct/CORUM) [PMID 9843504, 9845365, 10884406, 11073988, 11790558, 12620226 and 6 more]; SMARCD3 (IntAct) [PMID 9843504, 9845365, 10884406, 11073988, 11790558, 12620226 and 5 more]; SMARCE1 (IntAct/CORUM) [PMID 9843504, 9845365, 10884406, 11073988, 11078522, 11790558 and 8 more]; SNRPD1 (CORUM) [PMID 17620012]; SPTAN1 (CORUM) [PMID 17620012]; SS18 (IntAct) [PMID 9843504, 11790558, 12620226, 14681455, 23644491, 28408647 and 3 more]; SSB (CORUM) [PMID 17620012]; SVIL (CORUM) [PMID 11707406]; SYN1 (CORUM) [PMID 9463375]; SYN2 (CORUM) [PMID 9463375]; TBL1XR1 (CORUM) [PMID 17620012]; TBL1Y (CORUM) [PMID 17620012]; TBP (CORUM) [PMID 15502823]; THRA (CORUM) [PMID 17620012]; TJP1 (CORUM) [PMID 15834686]; TLE1 (CORUM) [PMID 15607978]; TOP2B (CORUM) [PMID 15607978]; TRIM28 (CORUM) [PMID 17620012]; TRRAP (IntAct/CORUM) [PMID 11509179, 12963728, 14681455, 14966270, 15647280, 27153538]; VPS72 (IntAct) [PMID 12963728, 14681455, 14966270, 15647280, 27153538]; YEATS4 (IntAct) [PMID 12963728, 14681455, 14966270, 15647280, 27153538].
ACTB is in a complex with YWHAB (CORUM) [PMID 17620012]; YWHAE (CORUM) [PMID 17620012]; YWHAQ (CORUM) [PMID 17620012]; ZRANB2 (CORUM) [PMID 17620012].